Set: Bladder Male 40-49
Species: Homo sapiens
Database: Enrichr library GTEx Tissues V8 2023
Set type: genes expressed above or below average in a tissue or tissue sample
Resource: https://gtexportal.org/home/

Up-regulated or higher (45):
- ABCC4 (ATP binding cassette subfamily C member 4 (PEL blood group))
- ACER2 (alkaline ceramidase 2)
- ADGRG4 (adhesion G protein-coupled receptor G4)
- ADRB3 (adrenoceptor beta 3)
- CHRM3 (cholinergic receptor muscarinic 3)
- CLEC3A (C-type lectin domain family 3 member A)
- DEFB103A (defensin beta 103A)
- DHRS2 (dehydrogenase/reductase 2)
- EVX1 (even-skipped homeobox 1)
- GATA5 (GATA binding protein 5)
- GLP2R (glucagon like peptide 2 receptor)
- HOXA1 (homeobox A1)
- HOXA13 (homeobox A13)
- LSM11 (LSM11, U7 small nuclear RNA associated)
- NCKAP1L (NCK associated protein 1 like)
- OR10H1 (olfactory receptor family 10 subfamily H member 1)
- OSBPL10 (oxysterol binding protein like 10)
- P2RX1 (purinergic receptor P2X 1)
- P2RY14 (purinergic receptor P2Y14)
- PADI3 (peptidyl arginine deiminase 3)
- PEX14 (peroxisomal biogenesis factor 14)
- PGM5 (phosphoglucomutase 5)
- PITX2 (paired like homeodomain 2)
- PLA2G4A (phospholipase A2 group IVA)
- POU5F1 (POU class 5 homeobox 1)
- PRDM6 (PR/SET domain 6)
- PTGIS (prostaglandin I2 synthase)
- PTGS1 (prostaglandin-endoperoxide synthase 1)
- RBMY1J (RNA binding motif protein Y-linked family 1 member J)
- SCN11A (sodium voltage-gated channel alpha subunit 11)
- SCUBE2 (signal peptide, CUB domain and EGF like domain containing 2)
- SLC2A8 (solute carrier family 2 member 8)
- SLITRK6 (SLIT and NTRK like family member 6)
- SNX31 (sorting nexin 31)
- TMEM252 (transmembrane protein 252)
- UGT1A8 (UDP glucuronosyltransferase family 1 member A8)
- UPK1A (uroplakin 1A)
- UPK1B (uroplakin 1B)
- UPK2 (uroplakin 2)
- UPK3A (uroplakin 3A)
- VGLL1 (vestigial like family member 1)
- WFDC10B (WAP four-disulfide core domain 10B)
- WFDC13 (WAP four-disulfide core domain 13)
- ZNF552 (zinc finger protein 552)
- ZNF888 (zinc finger protein 888)
